NONHSAG037102
Homo sapiens, miEAA, NPInter precursor

microRNAs (2):
- hsa-mir-6838
- hsa-mir-421
